Disease: osteogenesis imperfecta type 22
Species: Homo sapiens
Database: Rat Genome Database disease ontology annotations
Description: Osteogenesis imperfecta caused by homozygous mutation in the CCDC134 on chromosome 22q13.
Identifier: DOID:9001928
Synonyms: CCDC134-RELATED CONDITION; OI22; OSTEOGENESIS IMPERFECTA, IIA 22; osteogenesis imperfecta type XXII
Parent terms: is a osteogenesis imperfecta
Evidence codes: IAGP association of genotype and phenotype

Genes annotated directly (1):
- CCDC134 (coiled-coil domain containing 134): IAGP from ClinVar; IAGP from OMIM; IAGP from ClinVar PMID:25741868
